# Macular degeneration

Organism: Homo sapiens
Source: DisGeNET, all sources
Class: Disease or Syndrome

Score 0.1 to 0.3 (11):
- FSCN2 (fascin actin-bundling protein 2, retinal)
- ABCA4 (ATP binding cassette subfamily A member 4)
- CD36 (CD36 molecule (CD36 blood group))
- CRYAB (crystallin alpha B)
- SERPINF1 (serpin family F member 1)
- PRPH2 (peripherin 2)
- CNGA3 (cyclic nucleotide gated channel subunit alpha 3)
- DYRK1A (dual specificity tyrosine phosphorylation regulated kinase 1A)
- AFG3L2 (AFG3 like matrix AAA peptidase subunit 2)
- BBS10 (Bardet-Biedl syndrome 10)
- TUBB6 (tubulin beta 6 class V)

Score below 0.1, mostly text-mined (33):
ELOVL4 BEST1 C1QTNF5 CFH RS1 TST CRP EFEMP1 RPGR ATXN7 VEGFA CP CX3CR1 E2F2 F3 GPX3 IMPDH1 MMP2 PLXNA2 HTRA1 RPE TIMP3 TLR2 TTPA PROM1
PRPF31 VSX1 CNGB3 LRRTM4 COL18A1 MFRP CDHR1 ARMS2

UMLS: C0024437
